# RGD

Organism: Homo sapiens
Source: Probes & Drugs

Targets (4):
- ITGB3 (integrin subunit beta 3): biochemical pActivity 5.85
- ITGA2B (integrin subunit alpha 2b): biochemical pActivity 5.85
- ITGB5 (integrin subunit beta 5): biochemical pActivity 4.42
- ITGAV (integrin subunit alpha V): biochemical pActivity 4.42
